early-onset posterior subcapsular cataract
Homo sapiens, GenCC gene-disease validity submissions

Identifier: MONDO:0018610

Genes (5):
- CHMP4B (charged multivesicular body protein 4B): supportive (autosomal dominant, Orphanet) PMID:17701905
- CRYBB2 (crystallin beta B2): supportive (autosomal dominant, Orphanet) PMID:21245961
- EPHA2 (EPH receptor A2): supportive (autosomal dominant, Orphanet) PMID:24014202
- LEMD2 (LEM domain nuclear envelope protein 2): supportive (autosomal dominant, Orphanet) PMID:26788539
- UNC45B (unc-45 myosin chaperone B): supportive (autosomal dominant, Orphanet) PMID:24549050
